Organism: Homo sapiens
Source: Harmonizome dataset Pathway Commons Protein-Protein Interactions
Set type: interacting protein
Association: protein-protein associations from low-throughput or high-throughput protein-protein interaction data
Measurement: association by data aggregation

Genes (1018):
ABI1, ABR, ACACA, ACAP2, ACOT11, ACSF2, ACSL1, ACSL3, ACSL4, ACSS2, ACTA2, ACTB, ACTG1, ACTN1, ACTN4, ADAM10, ADRM1, AFG3L2, AGK, AGPS, AGR2, AHNAK, AIDA, AIFM1, AIMP1,
AKAP8L, AKT1S1, ALDH3A2, ALYREF, ANAPC7, ANKFY1, ANKRD11, ANPEP, ANXA1, ANXA11, ANXA2, ANXA3, ANXA4, ANXA5, ANXA6, ANXA7, ANXA9, AP1B1, AP1G1, AP1M2, AP1S1, AP2A1, AP2A2, AP2B1, AP2M1,
AP3B1, AP3D1, AP3M1, AP3S1, APMAP, APP, APPL2, ARAF, ARAP1, ARAP3, ARCN1, ARF1, ARF4, ARF6, ARFGEF1, ARFGEF2, ARFRP1, ARHGAP1, ARHGAP17, ARHGAP18, ARHGAP35, ARHGAP8, ARHGDIB, ARHGEF1, ARHGEF10L,
ARHGEF2, ARHGEF26, ARL1, ARL15, ARL2, ARL5A, ARL6IP1, ARL8A, ARL8B, ARRB1, ASAH1, ASPSCR1, ATAD3A, ATAD3B, ATG3, ATG5, ATG7, ATM, ATP1A1, ATP1B3, ATP2A2, ATP2B4, ATP5F1A, ATP5F1B, ATP5F1C,
ATP5PB, ATP5PO, ATP6V0C, ATP6V0D1, ATP6V1A, ATP6V1B2, ATP6V1C1, ATP6V1C2, ATP6V1D, ATP6V1E1, ATP6V1G1, ATP6V1H, ATR, AUP1, B3GNT1, BABAM2, BAG6, BAIAP2, BAZ1A, BAZ1B, BCAP29, BCAP31, BCCIP, BET1, BIN1,
BLOC1S1, BLOC1S2, BLOC1S4, BLOC1S5, BLOC1S6, BNIP1, BPNT1, BZW1, BZW2, C11orf58, CAB39, CACYBP, CAD, CADPS2, CALM1, CALR, CAND1, CANX, CAPG, CAPRIN1, CAPZA1, CAPZA2, CAPZB, CASK, CASP3,
CBS, CCDC22, CCDC50, CCNC, CCND1, CD9, CDC23, CDC42, CDC42BPB, CDC42BPG, CDC42SE2, CDC5L, CDIPT, CDK1, CDK11A, CDK19, CDK4, CDK5, CENPV, CERS1, CES2, CFL1, CHD3, CHD4, CHEK1,
CHMP1A, CHMP1B, CHMP2A, CHMP5, CHMP6, CHP1, CIB1, CIP2A, CISD2, CKAP5, CLASP2, CLCC1, CLCN7, CLN5, CLPB, CLPTM1, CLPX, CLTA, CLTC, CLTCL1, CNN2, CNPY3, CNTN2, COASY, COG1,
COG3, COG4, COG5, COG6, COMMD3, COMT, COPA, COPB1, COPB2, COPE, COPG1, COPG2, COPS2, COPS3, COPS4, COPS5, COPS6, COPS7A, COPS7B, COPS8, COPZ1, CPLX1, CPNE1, CPNE3, CSE1L,
CSNK1A1, CSNK1D, CSNK2A2, CSTF1, CTNNB1, CTNND1, CTSA, CUL2, CUL3, CUL4A, CUX1, CYB5R3, CYFIP1, CYP51A1, DCTN2, DCTN3, DDB1, DDOST, DDX20, DGKK, DGKQ, DHCR7, DHRS7, DHRS7B, DIAPH1,
DIDO1, DNAAF5, DNAJA1, DNAJA2, DNAJB12, DNM1L, DNM2, DNMBP, DOCK1, DOCK5, DOCK6, DOP1B, DPM1, DRG1, DST, DSTN, DTNBP1, DTYMK, DUSP3, DYNC1H1, DYNC1I2, DYNC1LI1, DYNC1LI2, DYNLL1, DYNLRB1,
ECPAS, ECSIT, EFHD2, EGFR, EHD1, EHD4, EIF2B1, EIF2B2, EIF2B3, EIF2B4, EIF2B5, EIF2D, EIF4A2, ELMO1, ELMO3, EMD, ENO1, EPB41L2, EPB41L5, EPHA2, EPHB2, EPHX1, EPS8, EPS8L2, EPS8L3,
ERBB3, ERBIN, ERGIC1, ERGIC2, ERGIC3, ERLIN1, ERLIN2, ESYT1, ESYT2, EXOC1, EXOC2, EXOC3, EXOC4, EXOC5, EXOC6, EXOC7, EXOC8, EXPH5, EZR, FAF2, FANCD2, FANCI, FAR1, FASN, FDFT1,
FERMT1, FGD3, FGD4, FIG4, FLII, FLNA, FLNB, FLNC, FLOT1, FNBP1L, FNTB, FRMPD3, FUBP1, G6PD, GAA, GADD45GIP1, GALC, GAPDH, GAPVD1, GBA1, GBF1, GCN1, GDI1, GDI2, GDPD1,
GIGYF2, GLMN, GLUD1, GLYR1, GM2A, GNA11, GNAI1, GNAI2, GNAI3, GNAQ, GNAS, GNB1, GNE, GNPAT, GOLGA2, GOLGA7, GOLIM4, GOLPH3, GOLPH3L, GOLT1B, GOPC, GOSR1, GOSR2, GPA33, GPAT4,
GPN1, GPRC5A, GRB2, GRIPAP1, GRTP1, GSK3B, GTPBP1, HACD3, HADHA, HAUS1, HAUS3, HAX1, HCFC1, HEATR1, HECTD1, HGS, HIP1, HIP1R, HLA-B, HLA-C, HM13, HMGB1, HOOK1, HOOK2, HSD17B12,
HSPA1B, HSPA8, HSPD1, HTT, HUWE1, ILF3, ILK, ILKAP, IPCEF1, IPO4, IPO5, IPO7, IPO8, IQGAP1, IQGAP2, IQGAP3, IRF9, IST1, ITPK1, JAK1, KHDRBS1, KIF11, KIF1A, KIF20B, KIF2A,
KIF4A, KIF5B, KIFC1, KLC1, KLC2, KLC4, KLHDC2, KNTC1, KPNA2, KPNB1, LAMP1, LAMP2, LAMTOR3, LANCL1, LAP3, LASP1, LDHA, LEMD3, LETM1, LGALS4, LGMN, LGR5, LIN7C, LMAN2, LMBR1,
LMO7, LPCAT1, LRBA, LRCH4, LRP10, LRPPRC, LRRC59, LSG1, LSM4, LTN1, LYN, MAD2L1, MAP1S, MAP2K2, MAP2K3, MAP2K4, MAP7, MAPK1, MAPK13, MAPK14, MAPK3, MAPK7, MAPK8, MAPK8IP3, MAPKAPK2,
MAPKAPK3, MAPRE1, MARK2, MCM2, MDN1, MED12, MED13, MED13L, MED14, MED15, MED16, MED17, MED20, MED23, MED24, MED25, MED26, MED27, MED29, MED4, MED8, MED9, MINPP1, MOB1B, MOGS,
MON2, MOSPD2, MROH1, MSN, MTDH, MTOR, MTX1, MVB12A, MVP, MX1, MYH11, MYH14, MYH9, MYL12B, MYL6, MYL6B, MYO1B, MYO1C, MYO1E, MYO1F, MYO6, MYO7B, MYOF, NAAA, NADSYN1,
NAGLU, NAP1L1, NAPA, NAPG, NCAPG, NCKAP1, NCLN, NCSTN, NDUFS2, NDUFS3, NEDD1, NEDD4, NEK6, NEK9, NEU1, NEURL4, NF1, NF2, NIBAN2, NIPSNAP1, NKIRAS2, NLRX1, NOMO1, NOP58, NOS1,
NPM1, NRAS, NRBP1, NSDHL, NSF, NSMCE3, NTPCR, NUDC, NUP205, NUP210, NUP50, NUP93, OLA1, OSBP, OSBPL10, OSBPL11, OSBPL3, OSBPL8, OXSR1, PACSIN2, PAICS, PCBP1, PCNA, PCTP, PCYOX1,
PDCD4, PDCD6, PDCD6IP, PDIA3, PDS5A, PDS5B, PDXK, PDZD8, PFKFB2, PFKL, PFKM, PFKP, PGAM5, PGRMC1, PGRMC2, PHB1, PHB2, PHGDH, PHKA1, PHLDA2, PHLDA3, PICK1, PIK3C2B, PIK3R1, PIK3R4,
PIKFYVE, PIN1, PIP4K2C, PITPNA, PITPNB, PITPNM1, PKM, PKN2, PLA2G4A, PLA2G4B, PLCD3, PLEC, PLEK2, PLEKHA1, PLEKHA2, PLEKHA5, PLEKHA7, PLEKHF2, PLEKHG3, PLEKHH1, PLIN3, PLS1, PMF1, POLR2A, POLR2B,
PPIA, PPIB, PPIP5K1, PPIP5K2, PPM1A, PPM1B, PPP1CA, PPP1CB, PPP1R7, PPP1R9B, PPP2CA, PPP2R1A, PPP2R1B, PPP2R2A, PPP4R3A, PPP5C, PPP6C, PPT1, PRAF2, PRDX1, PRKAA1, PRKAB1, PRKAG1, PRKAR2A, PRKCA,
PRKCD, PRKDC, PRPS2, PSAP, PSEN1, PSMC6, PTER, PTGES2, PTK2, PTK2B, PTOV1, PTP4A1, PTPN1, PTPN6, PTPN9, PYCR2, PYGB, RAB10, RAB11A, RAB11B, RAB13, RAB14, RAB17, RAB18, RAB19,
RAB1A, RAB1B, RAB20, RAB21, RAB23, RAB25, RAB2A, RAB33B, RAB35, RAB3GAP1, RAB3GAP2, RAB43, RAB4A, RAB5A, RAB5B, RAB5C, RAB6A, RAB7A, RAB8A, RAB9A, RABAC1, RABEP1, RABL2A, RABL3, RABL6,
RAC1, RAC2, RACGAP1, RACK1, RAD23B, RAI14, RALA, RALB, RAN, RANBP1, RANBP17, RANGAP1, RAP1A, RAP1GDS1, RAP2B, RAPGEF4, RASL11A, RB1, RBX1, RCC2, RDH11, RDH13, REPS1, RFC3, RHEB,
RHOA, RHOF, RHOG, RHOT1, RHOT2, RIC8A, RIF1, RIMS1, RIN1, RINT1, RMND1, ROCK1, RPL14, RPL3, RPN1, RPS6KA1, RPS6KA3, RPS6KA4, RPS6KA5, RRAS, RRAS2, RSF1, RSU1, RTN3, RTN4,
RUFY1, RUVBL1, SACM1L, SAR1A, SCAMP1, SCAMP2, SCAMP3, SCAMP4, SCARB2, SCCPDH, SCFD1, SCFD2, SCO2, SCP2, SCYL1, SDF4, SEC22B, SEC23A, SEC31A, SEC61A1, SEC61B, SEC61G, SEL1L, SELENBP1, SEPTIN10,
SEPTIN11, SEPTIN14, SEPTIN2, SEPTIN7, SEPTIN8, SEPTIN9, SERBP1, SERPINB1, SERPINB6, SET, SFT2D2, SFT2D3, SGK3, SGTA, SH2D3A, SH3BP1, SH3GL2, SH3GLB1, SH3GLB2, SHB, SHD, SIGMAR1, SKP1, SLC25A3, SLC25A33,
SLC25A5, SLC30A9, SLC3A2, SLC7A5, SMAD2, SMAD4, SMC1A, SMC2, SMC3, SMC4, SMG1, SNAP23, SNAP29, SNAPIN, SNF8, SNPH, SNTB2, SNX1, SNX12, SNX13, SNX14, SNX15, SNX17, SNX2, SNX27,
SNX3, SNX4, SNX5, SNX6, SNX7, SNX8, SNX9, SPAG5, SPC25, SPECC1L, SPTAN1, SPTBN1, SPTLC1, SPTLC2, SRP14, SRP68, SRP72, SRPRB, ST13P4, STAG1, STAM, STAMBPL1, STARD10, STARD5, STARD7,
STAT1, STAT3, STAT5A, STAT5B, STAT6, STEAP3, STK38, STK39, STOML2, STRN3, STT3A, STT3B, STX12, STX16, STX17, STX18, STX3, STX4, STX5, STX7, STXBP2, STXBP3, SUCLA2, SUPT16H, SWAP70,
SYK, SYNE2, SYNJ2BP, TAGLN2, TALDO1, TAOK1, TAOK3, TAP1, TAP2, TBC1D1, TBC1D10B, TBC1D15, TBC1D17, TBC1D4, TBC1D9B, TBCD, TEC, TELO2, TFRC, TGFBRAP1, TIMM50, TJP1, TJP2, TKFC, TLN1,
TLN2, TM9SF1, TM9SF4, TMED1, TMED10, TMED9, TMEM161A, TMPO, TMX1, TNFAIP8, TNK1, TNPO1, TOM1, TOMM70, TOR1AIP1, TP53BP2, TP53I3, TPM3, TPT1, TPX2, TRAFD1, TRAP1, TRAPPC3, TRAPPC4, TRAPPC5,
TRIM24, TRIM28, TRIP13, TRRAP, TSC1, TSG101, TTC19, TTC39B, TTI1, TUBA1B, TUBA1C, TUBB4B, TUBGCP2, TUFM, TXLNA, TXLNG, UBA1, UBE2O, UBE3C, UBQLN1, UBXN1, UCHL3, UHRF1, ULK3, UNC45A,
UNC93B1, URGCP, USE1, USH1C, USO1, USP8, USP9X, VAMP3, VAMP7, VAMP8, VAPA, VAPB, VASP, VAT1, VAV2, VCP, VIPAS39, VPS11, VPS16, VPS18, VPS25, VPS26A, VPS28, VPS29, VPS33A,
VPS33B, VPS35, VPS36, VPS37B, VPS39, VPS45, VPS4A, VPS4B, VPS51, VPS52, VRK1, VSNL1, VTA1, VTI1A, WASF2, WASH2P, WASHC2A, WASHC4, WASHC5, WASL, WDFY1, WDFY3, WDR11, WLS, WRNIP1,
XPO1, XPO4, XPO5, XPO7, XPOT, YIF1A, YKT6, YME1L1, YWHAB, YWHAE, YWHAG, YWHAQ, YWHAZ, ZFPL1, ZFYVE1, ZW10, ZWILCH, ZWINT

Gene set: VAC14
Vac14 homolog (S. cerevisiae). The content of phosphatidylinositol 3,5-bisphosphate (PtdIns(3,5)P2) in endosomal membranes changes dynamically with fission and fusion events that generate or absorb intracellular transport vesicles. VAC14 is a component of a trimolecular complex that tightly regulates the level of PtdIns(3,5)P2. Other components of this complex are the PtdIns(3,5)P2-synthesizing enzyme PIKFYVE (MIM 609414) and the PtdIns(3,5)P2 phosphatase FIG4 (MIM 609390). VAC14 functions as an activator of PIKFYVE (Sbrissa et al., 2007 [PubMed 17556371]).[supplied by OMIM, Feb 2010] (NCBI Entrez Gene Database, 55697)
Link: http://www.ncbi.nlm.nih.gov/gene/55697
